Negative regulation of FGFR4 signaling
Rattus norvegicus, Reactome, Enrichment Map gene sets

Identifier: R-RNO-5654733.1
Note: members projected from human orthologs

Genes (31):
Fgf8 Fgf2 Ppp2ca Spry2 Ubc Mapk1 Klb Fgf20 Braf Ppp2r1a Fgfr4 Fgf23 Rps27a Src Fgf17 Fgf6 Mapk3 Mknk1 Fgf19 Ubbl1 Fgf1 Ptpn11 Ppp2cb Frs2 Fgf18
Grb2 Fgf9 Fgf4 Cbl Ubb Fgf16
